Gene set: engulfment
Species: Homo sapiens
Database: Harmonizome dataset GeneRIF Biological Term Annotations
Set type: biological term
Association: gene-biological term associations from literature-supported statements describing functions of genes
Measurement: association by literature curation

Genes (22):
STAT3 BECN1 ELMO1 RAC1 CD47 NEWENTRY IL10 SIRPA TIMD4 MERTK GULP1 THBS1 JAK1 WIPI2 ICAM3 CEBPB DOCK1 SYK CAMP LRP1 NFKB1 AKT1
